Transcription factor: AT5G02460 (part 5 of 6)
Species: Arabidopsis thaliana
Database: AGRIS AtRegNet

DAP-seq targets, PMID 27203113, continued:
AT5G35910, AT5G35914, AT5G35923, AT5G35926, AT5G35930, AT5G35932, AT5G35935, AT5G35945, AT5G35950, AT5G35960, AT5G35965, AT5G35970, AT5G35995, AT5G36015, AT5G36080, AT5G36090, AT5G36160, AT5G36190, AT5G36200, AT5G36223, AT5G36226, AT5G36240, AT5G36260, AT5G36270, AT5G36275,
AT5G36290, AT5G36296, AT5G36297, AT5G36300, AT5G36903, AT5G36925, AT5G36930, AT5G36937, AT5G36960, AT5G36990, AT5G37000, AT5G37010, AT5G37017, AT5G37070, AT5G37072, AT5G37080, AT5G37110, AT5G37140, AT5G37150, AT5G37160, AT5G37170, AT5G37175, AT5G37240, AT5G37250, AT5G37270,
AT5G37310, AT5G37320, AT5G37330, AT5G37340, AT5G37351, AT5G37360, AT5G37380, AT5G37440, AT5G37445, AT5G37450, AT5G37470, AT5G37475, AT5G37476, AT5G37478, AT5G37480, AT5G37485, AT5G37520, AT5G37530, AT5G37540, AT5G37560, AT5G37570, AT5G37690, AT5G37710, AT5G37730, AT5G37732,
AT5G37740, AT5G37750, AT5G37760, AT5G37790, AT5G37795, AT5G37840, AT5G37860, AT5G37875, AT5G37880, AT5G37890, AT5G37900, AT5G37930, AT5G37940, AT5G37950, AT5G37960, AT5G37970, AT5G37980, AT5G37990, AT5G38000, AT5G38005, AT5G38010, AT5G38035, AT5G38037, AT5G38070, AT5G38080,
AT5G38096, AT5G38100, AT5G38155, AT5G38170, AT5G38195, AT5G38197, AT5G38200, AT5G38210, AT5G38212, AT5G38220, AT5G38240, AT5G38260, AT5G38270, AT5G38275, AT5G38285, AT5G38300, AT5G38310, AT5G38320, AT5G38340, AT5G38344, AT5G38350, AT5G38360, AT5G38365, AT5G38370, AT5G38393,
AT5G38437, AT5G38440, AT5G38460, AT5G38540, AT5G38550, AT5G38570, AT5G38600, AT5G38650, AT5G38690, AT5G38720, AT5G38760, AT5G38780, AT5G38790, AT5G38820, AT5G38840, AT5G38870, AT5G38895, AT5G38930, AT5G38960, AT5G38975, AT5G38980, AT5G39090, AT5G39110, AT5G39205, AT5G39230,
AT5G39240, AT5G39245, AT5G39250, AT5G39330, AT5G39380, AT5G39410, AT5G39430, AT5G39470, AT5G39471, AT5G39473, AT5G39480, AT5G39490, AT5G39493, AT5G39520, AT5G39532, AT5G39560, AT5G39581, AT5G39670, AT5G39770, AT5G39785, AT5G39850, AT5G39865, AT5G39870, AT5G39880, AT5G39910,
AT5G39980, AT5G39995, AT5G40000, AT5G40020, AT5G40040, AT5G40060, AT5G40130, AT5G40140, AT5G40150, AT5G40155, AT5G40250, AT5G40270, AT5G40290, AT5G40300, AT5G40310, AT5G40316, AT5G40348, AT5G40405, AT5G40450, AT5G40460, AT5G40470, AT5G40490, AT5G40520, AT5G40530, AT5G40540,
AT5G40570, AT5G40595, AT5G40600, AT5G40620, AT5G40630, AT5G40640, AT5G40680, AT5G40690, AT5G40700, AT5G40710, AT5G40720, AT5G40750, AT5G40800, AT5G40810, AT5G40830, AT5G40860, AT5G40910, AT5G40920, AT5G40960, AT5G40970, AT5G40980, AT5G41030, AT5G41050, AT5G41060, AT5G41100,
AT5G41110, AT5G41120, AT5G41130, AT5G41140, AT5G41180, AT5G41190, AT5G41290, AT5G41300, AT5G41310, AT5G41350, AT5G41380, AT5G41400, AT5G41401, AT5G41420, AT5G41450, AT5G41470, AT5G41490, AT5G41500, AT5G41540, AT5G41550, AT5G41580, AT5G41605, AT5G41612, AT5G41620, AT5G41630,
AT5G41640, AT5G41685, AT5G41690, AT5G41710, AT5G41720, AT5G41740, AT5G41750, AT5G41760, AT5G41761, AT5G41765, AT5G41780, AT5G41800, AT5G41810, AT5G41920, AT5G41940, AT5G41970, AT5G41980, AT5G42010, AT5G42050, AT5G42053, AT5G42110, AT5G42146, AT5G42170, AT5G42190, AT5G42200,
AT5G42210, AT5G42220, AT5G42223, AT5G42232, AT5G42235, AT5G42250, AT5G42265, AT5G42280, AT5G42320, AT5G42323, AT5G42325, AT5G42330, AT5G42350, AT5G42360, AT5G42370, AT5G42405, AT5G42420, AT5G42430, AT5G42470, AT5G42500, AT5G42504, AT5G42560, AT5G42570, AT5G42591, AT5G42610,
AT5G42620, AT5G42635, AT5G42640, AT5G42645, AT5G42655, AT5G42660, AT5G42670, AT5G42677, AT5G42680, AT5G42690, AT5G42720, AT5G42730, AT5G42760, AT5G42785, AT5G42825, AT5G42830, AT5G42840, AT5G42850, AT5G42860, AT5G42895, AT5G42905, AT5G42910, AT5G42930, AT5G42940, AT5G42950,
AT5G42965, AT5G43000, AT5G43020, AT5G43035, AT5G43065, AT5G43066, AT5G43150, AT5G43180, AT5G43196, AT5G43200, AT5G43210, AT5G43240, AT5G43310, AT5G43390, AT5G43401, AT5G43403, AT5G43405, AT5G43410, AT5G43415, AT5G43420, AT5G43455, AT5G43460, AT5G43535, AT5G43560, AT5G43570,
AT5G43620, AT5G43680, AT5G43690, AT5G43710, AT5G43720, AT5G43740, AT5G43745, AT5G43755, AT5G43790, AT5G43800, AT5G43822, AT5G43830, AT5G43870, AT5G43910, AT5G43960, AT5G44005, AT5G44040, AT5G44060, AT5G44065, AT5G44080, AT5G44090, AT5G44150, AT5G44170, AT5G44220, AT5G44250,
AT5G44260, AT5G44300, AT5G44306, AT5G44310, AT5G44320, AT5G44350, AT5G44360, AT5G44390, AT5G44400, AT5G44410, AT5G44416, AT5G44418, AT5G44440, AT5G44470, AT5G44490, AT5G44495, AT5G44500, AT5G44520, AT5G44530, AT5G44550, AT5G44565, AT5G44568, AT5G44570, AT5G44572, AT5G44574,
AT5G44578, AT5G44582, AT5G44585, AT5G44600, AT5G44630, AT5G44660, AT5G44680, AT5G44710, AT5G44720, AT5G44730, AT5G44760, AT5G44770, AT5G44820, AT5G44860, AT5G44894, AT5G44910, AT5G44940, AT5G44950, AT5G44973, AT5G45000, AT5G45020, AT5G45030, AT5G45095, AT5G45113, AT5G45120,
AT5G45170, AT5G45180, AT5G45190, AT5G45200, AT5G45210, AT5G45220, AT5G45230, AT5G45240, AT5G45275, AT5G45276, AT5G45280, AT5G45290, AT5G45310, AT5G45320, AT5G45350, AT5G45410, AT5G45428, AT5G45440, AT5G45450, AT5G45470, AT5G45480, AT5G45500, AT5G45510, AT5G45520, AT5G45540,
AT5G45560, AT5G45570, AT5G45580, AT5G45590, AT5G45630, AT5G45650, AT5G45690, AT5G45700, AT5G45720, AT5G45745, AT5G45760, AT5G45790, AT5G45850, AT5G45920, AT5G45950, AT5G45960, AT5G45973, AT5G46000, AT5G46010, AT5G46013, AT5G46025, AT5G46030, AT5G46040, AT5G46070, AT5G46080,
AT5G46105, AT5G46115, AT5G46120, AT5G46150, AT5G46160, AT5G46170, AT5G46190, AT5G46200, AT5G46220, AT5G46270, AT5G46295, AT5G46300, AT5G46430, AT5G46500, AT5G46530, AT5G46550, AT5G46580, AT5G46595, AT5G46600, AT5G46610, AT5G46620, AT5G46645, AT5G46660, AT5G46680, AT5G46710,
AT5G46720, AT5G46730, AT5G46770, AT5G46780, AT5G46820, AT5G46840, AT5G46850, AT5G46870, AT5G46871, AT5G46874, AT5G46890, AT5G46900, AT5G46910, AT5G46915, AT5G47020, AT5G47050, AT5G47060, AT5G47070, AT5G47130, AT5G47150, AT5G47160, AT5G47170, AT5G47180, AT5G47229, AT5G47250,
AT5G47380, AT5G47430, AT5G47490, AT5G47510, AT5G47540, AT5G47550, AT5G47610, AT5G47660, AT5G47690, AT5G47700, AT5G47710, AT5G47730, AT5G47800, AT5G47818, AT5G47830, AT5G47860, AT5G47900, AT5G47920, AT5G47928, AT5G47940, AT5G47950, AT5G47980, AT5G48020, AT5G48060, AT5G48110,
AT5G48175, AT5G48200, AT5G48220, AT5G48240, AT5G48290, AT5G48350, AT5G48360, AT5G48385, AT5G48420, AT5G48460, AT5G48465, AT5G48490, AT5G48500, AT5G48510, AT5G48515, AT5G48560, AT5G48570, AT5G48595, AT5G48605, AT5G48610, AT5G48630, AT5G48650, AT5G48660, AT5G48675, AT5G48680,
AT5G48690, AT5G48710, AT5G48730, AT5G48750, AT5G48780, AT5G48790, AT5G48800, AT5G48860, AT5G48900, AT5G48960, AT5G48970, AT5G48980, AT5G49015, AT5G49050, AT5G49090, AT5G49100, AT5G49110, AT5G49120, AT5G49140, AT5G49152, AT5G49170, AT5G49215, AT5G49250, AT5G49260, AT5G49280,
AT5G49301, AT5G49320, AT5G49334, AT5G49350, AT5G49370, AT5G49380, AT5G49410, AT5G49430, AT5G49440, AT5G49465, AT5G49470, AT5G49525, AT5G49530, AT5G49540, AT5G49555, AT5G49580, AT5G49610, AT5G49640, AT5G49665, AT5G49680, AT5G49690, AT5G49700, AT5G49780, AT5G49790, AT5G49800,
AT5G49850, AT5G49860, AT5G49870, AT5G49900, AT5G49920, AT5G49945, AT5G49950, AT5G49960, AT5G49990, AT5G50000, AT5G50010, AT5G50011, AT5G50012, AT5G50020, AT5G50040, AT5G50050, AT5G50060, AT5G50070, AT5G50090, AT5G50100, AT5G50115, AT5G50120, AT5G50130, AT5G50136, AT5G50150,
AT5G50190, AT5G50220, AT5G50290, AT5G50310, AT5G50315, AT5G50330, AT5G50340, AT5G50345, AT5G50350, AT5G50410, AT5G50420, AT5G50450, AT5G50460, AT5G50500, AT5G50740, AT5G50780, AT5G50801, AT5G50805, AT5G50840, AT5G50860, AT5G50900, AT5G50910, AT5G50915, AT5G50990, AT5G51055,
AT5G51105, AT5G51110, AT5G51150, AT5G51190, AT5G51195, AT5G51250, AT5G51260, AT5G51270, AT5G51320, AT5G51360, AT5G51410, AT5G51470, AT5G51490, AT5G51510, AT5G51520, AT5G51530, AT5G51560, AT5G51570, AT5G51590, AT5G51610, AT5G51650, AT5G51670, AT5G51680, AT5G51740, AT5G51770,
AT5G51780, AT5G51790, AT5G51795, AT5G51800, AT5G51812, AT5G51840, AT5G51845, AT5G51880, AT5G51920, AT5G51930, AT5G52010, AT5G52020, AT5G52030, AT5G52050, AT5G52055, AT5G52070, AT5G52145, AT5G52160, AT5G52270, AT5G52280, AT5G52390, AT5G52430, AT5G52480, AT5G52495, AT5G52530,
AT5G52545, AT5G52547, AT5G52550, AT5G52552, AT5G52580, AT5G52650, AT5G52660, AT5G52670, AT5G52680, AT5G52700, AT5G52710, AT5G52730, AT5G52740, AT5G52750, AT5G52760, AT5G52770, AT5G52800, AT5G52820, AT5G52840, AT5G52850, AT5G52882, AT5G52890, AT5G52901, AT5G52940, AT5G52965,
AT5G52975, AT5G52990, AT5G53010, AT5G53020, AT5G53030, AT5G53090, AT5G53100, AT5G53110, AT5G53140, AT5G53144, AT5G53205, AT5G53240, AT5G53360, AT5G53380, AT5G53410, AT5G53420, AT5G53451, AT5G53486, AT5G53490, AT5G53500, AT5G53570, AT5G53588, AT5G53590, AT5G53592, AT5G53600,
AT5G53640, AT5G53680, AT5G53690, AT5G53700, AT5G53720, AT5G53730, AT5G53740, AT5G53750, AT5G53770, AT5G53775, AT5G53780, AT5G53790, AT5G53800, AT5G53820, AT5G53830, AT5G53880, AT5G53900, AT5G53910, AT5G53930, AT5G53940, AT5G53960, AT5G53990, AT5G54020, AT5G54067, AT5G54090,
AT5G54145, AT5G54148, AT5G54170, AT5G54200, AT5G54206, AT5G54210, AT5G54220, AT5G54240, AT5G54300, AT5G54360, AT5G54400, AT5G54410, AT5G54450, AT5G54460, AT5G54480, AT5G54520, AT5G54531, AT5G54569, AT5G54630, AT5G54660, AT5G54661, AT5G54720, AT5G54780, AT5G54790, AT5G54850,
AT5G54860, AT5G54865, AT5G54870, AT5G54920, AT5G54930, AT5G54950, AT5G54980, AT5G55010, AT5G55040, AT5G55056, AT5G55100, AT5G55125, AT5G55140, AT5G55210, AT5G55270, AT5G55290, AT5G55380, AT5G55420, AT5G55430, AT5G55508, AT5G55530, AT5G55550, AT5G55560, AT5G55565, AT5G55620,
AT5G55650, AT5G55660, AT5G55670, AT5G55690, AT5G55720, AT5G55750, AT5G55770, AT5G55780, AT5G55800, AT5G55830, AT5G55840, AT5G55855, AT5G55856, AT5G55860, AT5G55870, AT5G55893, AT5G55896, AT5G55900, AT5G55950, AT5G56040, AT5G56050, AT5G56060, AT5G56070, AT5G56075, AT5G56100,
AT5G56120, AT5G56200, AT5G56220, AT5G56240, AT5G56260, AT5G56310, AT5G56369, AT5G56380, AT5G56430, AT5G56440, AT5G56460, AT5G56520, AT5G56530, AT5G56544, AT5G56570, AT5G56590, AT5G56610, AT5G56690, AT5G56710, AT5G56730, AT5G56790, AT5G56810, AT5G56830, AT5G56840, AT5G56850,
AT5G56865, AT5G56880, AT5G56890, AT5G56900, AT5G56910, AT5G56920, AT5G56960, AT5G56975, AT5G56990, AT5G57010, AT5G57035, AT5G57040, AT5G57060, AT5G57070, AT5G57080, AT5G57100, AT5G57123, AT5G57126, AT5G57130, AT5G57150, AT5G57170, AT5G57181, AT5G57210, AT5G57270, AT5G57290,
AT5G57330, AT5G57340, AT5G57345, AT5G57391, AT5G57400, AT5G57410, AT5G57480, AT5G57500, AT5G57510, AT5G57567, AT5G57580, AT5G57610, AT5G57625, AT5G57640, AT5G57655, AT5G57670, AT5G57700, AT5G57710, AT5G57720, AT5G57730, AT5G57750, AT5G57770, AT5G57790, AT5G57820, AT5G57840,
AT5G57860, AT5G57887, AT5G57910, AT5G58000, AT5G58020, AT5G58030, AT5G58100, AT5G58110, AT5G58120, AT5G58160, AT5G58200, AT5G58280, AT5G58300, AT5G58330, AT5G58370, AT5G58375, AT5G58390, AT5G58410, AT5G58420, AT5G58450, AT5G58495, AT5G58530, AT5G58540, AT5G58610, AT5G58620,
AT5G58680, AT5G58784, AT5G58787, AT5G58880, AT5G58900, AT5G58920, AT5G58950, AT5G59000, AT5G59020, AT5G59050, AT5G59055, AT5G59080, AT5G59105, AT5G59110, AT5G59130, AT5G59170, AT5G59210, AT5G59230, AT5G59260, AT5G59330, AT5G59350, AT5G59360, AT5G59390, AT5G59450, AT5G59470,
AT5G59480, AT5G59500, AT5G59540, AT5G59660, AT5G59662, AT5G59700, AT5G59732, AT5G59740, AT5G59760, AT5G59770, AT5G59790, AT5G59830, AT5G59940, AT5G59990, AT5G60010, AT5G60030, AT5G60080, AT5G60140, AT5G60142, AT5G60160, AT5G60190, AT5G60260, AT5G60270, AT5G60370, AT5G60400,
AT5G60430, AT5G60460, AT5G60470, AT5G60520, AT5G60530, AT5G60548, AT5G60553, AT5G60570, AT5G60580, AT5G60590, AT5G60610, AT5G60630, AT5G60650, AT5G60670, AT5G60680, AT5G60700, AT5G60710, AT5G60730, AT5G60750, AT5G60760, AT5G60800, AT5G60805, AT5G60820, AT5G60945, AT5G60964,
AT5G60978, AT5G60980, AT5G60990, AT5G61090, AT5G61120, AT5G61140, AT5G61190, AT5G61260, AT5G61290, AT5G61300, AT5G61330, AT5G61345, AT5G61412, AT5G61445, AT5G61470, AT5G61490, AT5G61530, AT5G61560, AT5G61570, AT5G61590, AT5G61610, AT5G61680, AT5G61890, AT5G61970, AT5G61990,
AT5G61997, AT5G62030, AT5G62080, AT5G62130, AT5G62140, AT5G62150, AT5G62260, AT5G62290, AT5G62350, AT5G62360, AT5G62420, AT5G62550, AT5G62560, AT5G62576, AT5G62580, AT5G62620, AT5G62623, AT5G62627, AT5G62660, AT5G62710, AT5G62720, AT5G62750, AT5G62770, AT5G62780, AT5G62800,
AT5G62820, AT5G62830, AT5G62865, AT5G62890, AT5G62900, AT5G62910, AT5G62950, AT5G62960, AT5G63040, AT5G63060, AT5G63087, AT5G63100, AT5G63135, AT5G63180, AT5G63190, AT5G63220, AT5G63250, AT5G63260, AT5G63340, AT5G63410, AT5G63460, AT5G63480, AT5G63490, AT5G63520, AT5G63550,
AT5G63620, AT5G63630, AT5G63640, AT5G63680, AT5G63690, AT5G63700, AT5G63710, AT5G63740, AT5G63820, AT5G63905, AT5G63930, AT5G63940, AT5G63941, AT5G63990, AT5G64030, AT5G64130, AT5G64150, AT5G64190, AT5G64220, AT5G64250, AT5G64341, AT5G64342, AT5G64343, AT5G64395, AT5G64420,
AT5G64430, AT5G64460, AT5G64540, AT5G64550, AT5G64552, AT5G64600, AT5G64650, AT5G64680, AT5G64690, AT5G64710, AT5G64735, AT5G64780, AT5G64816, AT5G64830, AT5G64850, AT5G64855, AT5G64880, AT5G64950, AT5G65000, AT5G65040, AT5G65100, AT5G65130, AT5G65170, AT5G65180, AT5G65207,
AT5G65220, AT5G65240, AT5G65250, AT5G65260, AT5G65290, AT5G65300, AT5G65305, AT5G65320, AT5G65340, AT5G65370, AT5G65380, AT5G65440, AT5G65470, AT5G65495, AT5G65500, AT5G65533, AT5G65575, AT5G65590, AT5G65600, AT5G65650, AT5G65660, AT5G65676, AT5G65685, AT5G65687, AT5G65760,
AT5G65860, AT5G65880, AT5G65920, AT5G65925, AT5G65980, AT5G66010, AT5G66050, AT5G66070, AT5G66150, AT5G66180, AT5G66290, AT5G66310, AT5G66340, AT5G66370, AT5G66420, AT5G66430, AT5G66440, AT5G66455, AT5G66500, AT5G66550, AT5G66560, AT5G66600, AT5G66607, AT5G66650, AT5G66658,
AT5G66710, AT5G66740, AT5G66770, AT5G66780, AT5G66800, AT5G66815, AT5G66816, AT5G66817, AT5G66820, AT5G66840, AT5G66900, AT5G66930, AT5G66950, AT5G67000, AT5G67010, AT5G67020, AT5G67050, AT5G67090, AT5G67120, AT5G67130, AT5G67140, AT5G67200, AT5G67265, AT5G67290, AT5G67340,
AT5G67350, AT5G67430, AT5G67460, AT5G67490, AT5G67540, AT5G67550, AT5G67610, AT5G67620, AT5G67630, AT5G67640, AT5MAT, ATAF2, ATARD2, ATATH8, ATAUX2-11, ATB BETA, ATB' ALPHA, ATB' DELTA, ATB' GAMMA, ATBET12, ATBETAFRUCT4, ATBFRUCT1, ATBRXL2, ATC, ATCAD4,
AtCDC48B, AtCDC48C, ATCES1, ATCHR12, ATCHX1, ATCHX7, ATCOAE, ATCRT1, ATCS, ATCSA-1, ATCSLA09, ATCSLC08, ATCTH, ATDOF4.2, ATE1, ATE2F2, ATERDJ2B, ATFP8, ATG12A, ATG18C, ATG18G, ATG18H, ATG2, ATG8C, ATG8E,
ATGA2OX1, ATGLR1.2, ATGP4, ATH1, ATH9, ATHB-15, ATHB13, AtHB23, ATHB54, ATHM2, ATHM3, ATHXK4, AtIPCS1, AtIPCS2, ATK1, ATK2, ATK3, ATK4, ATK5, AtkdsA1, ATKRS-1, ATL15, ATL2, ATL3, ATL4,
ATL43, ATL4H, ATL5, ATL6, ATL63, ATL8, ATL9, AtLEA4-1, ATLIG4, ATLP-1, ATM, ATM1, ATM2, ATMAK3, ATMAP4K ALPHA1, ATMAP65-6, ATMDAR2, ATML1, ATMND1, ATMPK13, ATMS1, AtMT4a, AtMT4b, AtMYB103, ATMYC1,
ATN, ATN1, ATNTT2, ATOEP16-2, ATOZI1, ATP-PRT2, ATPK7, ATPMEPCRD, ATPQ, ATPUP13, ATPXG2, ATR, ATR2, ATRBP45C, ATRER1A, ATRER1C1, ATRPAC42, ATRX, ATRZ-1A, ATS, ATS1, ATS2, ATS3, AtS40-3, ATSAC1,
ATSAC1B, ATSDI1, AtSec20, ATSERAT3;1, ATSIK, ATSK12, ATSMC2, ATSPS4F, ATSRL1, ATSUV3, ATSYTF, ATTPPA, ATTPS6, ATUBC2-1, AtVEX1, ATVPS33, ATX1, ATXR6, ATXRCC1, ATZW10, AUD1, AUF1, AUG2, AUG4, AUG6,
AUG7, AUL1, AUR1, AUX1, AVA-P1, AVA-P2, AVA-P4, AVP1, AXL, AXR1, AXR3, AXR4, AXS2, AZG1, AZG2, AZI1, B ALPHA, B120, B160, B70, B73, BAC2, BAG1, BAG2, BAK1,
BAM1, BAM2, BAM3, BAM4, BAM5, BAN, BAP2, BARS1, BAS, BAS1, BASL, BAT1, BAT5, BB, BBC1, BBD1, BBM, BBX12, BBX13, BBX14, BBX15, BBX16, BBX17, BBX18, BBX19,
BBX21, BBX26, BBX28, BBX29, BBX31, BBX8, BCA3, BCA4, BCA6, BCAT-1, BCAT4, BCAT7, BCCP2, BCE2, BCP1, BEE1, BEE2, BEE3, BEH1, BEH3, BEL1, BEL10, BES1, BETA-OHASE 1, BETA-OHASE 2,
BETA-VPE, BETAG4, BFT, BG3, BG5, BGAL1, BGAL10, BGAL12, BGAL14, BGAL15, BGAL17, BGAL2, BGAL3, BGAL4, BGAL5, BGAL7, BGAL9, BGLU1, BGLU15, BGLU16, BGLU17, BGLU19, BGLU2, BGLU21, BGLU22,
BGLU24, BGLU25, BGLU28, BGLU29, BGLU31, BGLU32, BGLU36, BGLU4, BGLU40, BGLU41, BGLU45, BGLU46, BGLU47, BGLU6, BGLU7, BGLU9, BG_PPAP, bHLH071, bHLH093, bHLH104, bHLH121, BHLH32, bHLH34, bHLH39, BHLH92,
BI1, BIG, BIGYIN, BIK1, BIM1, BIN2, BIP1, BIP2, BKI1, BLH1, BLH11, BLH2, BLH3, BLH4, BLH5, BLH6, BLH7, BLI, BLT, BME3, BMY3, BNQ2, BNS, BOA, BOB1,
BON1, BON2, BON3, BOP1, BOP2, BOR1, BOR4, BOU, BPA1, BPC2, BPC3, BPC5, BPC7, BPEp, BPM1, BPM2, BPM3, BPM6, BPS1, BPS2, BR6OX2, BRC1, BRCA1, BRCA2(IV), BRCA2B,
BRCC36A, BRCC36B, BRD4, BRG1, BRG2, BRG3, BRH1, BRI1, BRK1, BRL1, BRL2, BRL3, BRS1, BRX, BRX-LIKE3, BRXL1, BRXL4, BS1, BSK1, BSK10, BSK2, BSK4, BSK5, BSK6, BSK7,
BSK8, BSL1, BSL2, BSMT1, BST1, BSU1, BT1, BT2, BT4, BTI1, BTI2, BTR1L, BTS, BUB3.2, BUBR1, BUD2, BXL1, BXL2, bZIP16, bZIP19, bZIP2, bZIP23, BZIP25, BZIP27, BZIP28,
bZIP3, bZIP4, bZIP42, bZIP43, bZIP44, bZIP5, bZIP52, BZIP53, bZIP58, bZIP6, BZIP60, BZIP61, bZIP7, bZIP70, bZIP75, BZIP9, BZO1, BZO2H1, BZO2H3, BZR1, BZS1, c-NAD-MDH2, c-NAD-MDH3, C/VIF1, C2,
C4H, CA1, CA2, CAB2, CAD1, CAD3, CAD5, CAF1, CAK4, CALS1, CalS7, CAM1, CAM4, CAM5, CAM8, CAMBP25, CAMS1, Cand1, CAND1, Cand3, Cand7, Cand8, CAP1, CARA, CARB,
CaS, CAS1, CASP, CASP3, CASP5, CAT2, CAT3, CAT4, CAX2, CAX3, CAX4, CAX5, CAX7, CB5-B, CB5-C, CB5-D, CB5-E, CB5LP, CBF1, CBF2, CBF4, CBL, CBL10, CBL2, CBL5,
CBL7, CBL8, CBP20, CBSX5, CBSX6, CCA1, CCB1, CCB3, CCC1, CCD7, CcdA, CCH, CCOAMT, CCoAOMT1, CCP1, CCP2, CCP3, CCR1, CCR2, CCR3, CCR4, CCT, CCT1, CDC20.4, cdc2cAt,
CDC48, CDC48B, CDEF1, CDF1, CDF2, CDF3, CDI, CDKB2;1, CDKB2;2, CDKD1;1, CDPK1, CDPK19, CDPK2, CDPK6, CDPK9, CDPMEK, CDS1, CDS2, CDS4, CDS5, CDSP32, CDT1, CDT1A, CDT1B, CEF,
CEL2, CEL3, CEN2, CENP-C, CEP1, CEP3, CER10, CER2, CER3, CER7, CERK1, CES, CES101, CESA10, CESA2, CESA5, CESA6, CESA9, CF9, CFIM-25, CFM2, CGA1, CGL1, CGLD27, CH1,
CHI, CHIA, ChiC, CHIL, CHL-CPN10, ChlAKR, CHLI1, CHR1, CHR11, CHR23, chr31, CHR34, CHR38, CHR4, CHR5, CHUP1, CHX10, CHX11, CHX12, CHX18, CHX20, CHX24, chx28, CHX3, CHX6A,
CHX9, CIA2, CIB1, CIB22, CIB5, cICDH, CID10, CID11, CID12, CID13, CID3, CID4, CID7, CID8, CID9, CIL, CIP1, CIP111, CIPK1, CIPK12, CIPK15, CIPK17, CIPK2, CIPK20, CIPK21,
CIPK22, CIPK23, CIPK25, CIPK3, CIPK4, CIPK7, CIPK8, CJD1, CK1, CKA1, CKI1, ckl10, ckl12, CKL13, CKL2, ckl5, CKL6, ckl7, ckl8, CKS, CKS1, CKX1, CKX3, CKX5, CKX6,
CKX7, CLA1, CLC-A, CLC-B, CLC-C, CLC-D, CLC2, CLE1, CLE11, CLE12, CLE14, CLE16, CLE17, CLE18, CLE19, CLE2, CLE20, CLE21, CLE22, CLE25, CLE26, CLE27, CLE4, CLE40, CLE41,
CLE42, CLE43, CLE44, CLE45, CLE5, CLE6, CLE7, CLE8, CLE9, CLF, CLH2, CLL1, CLL2, CLO4, CLPB4, CLPP3, CLPR1, CLPR4, CLPS3, CLT1, CLT3, CLUB, CLV1, CLV3, CM1,
CM3, CML11, CML30, CML38, CML42, CMPG1, CMPG2, CMT1, CMT2, CMT3, CNBT1, CNGC1, CNGC11, CNGC14, CNGC15, CNGC17, CNGC18, CNGC19, CNGC3, CNGC4, CNGC5, CNGC8, CNI1, CNX1, CNX2,
CNX5, CO, COAD, COB, COBL1, COBL11, COBL2, COBL6, COBL7, COI1, COL1, COL2, COL4, COL5, COL9, COP1, COP9, COPT1, COPT3, COPT4, COPT6, COQ3, COR27, COR47, COW1,
COX10, COX15, COX17, CP1, CP29, CP31B, CPC, CPD, CPI1, CPK1, CPK13, CPK14, CPK17, CPK18, CPK2, CPK20, CPK21, CPK23, CPK24, CPK25, CPK29, CPK30, CPK32, CPK33, CPK5,
CPK6, CPK9, CPL3, Cpn60beta2, CPR1, CPR5, CPSF160, cPT5, cPT6, cPT8, cPT9, CPUORF7, CPZ, CR4, CRC, CRCK1, CRD1, CRF1, CRF10, CRF11, CRF12, CRF2, CRF3, CRF4, CRF5,
CRF7, CRF8, CRF9, CRK, CRK1, CRK10, CRK14, CRK18, CRK20, CRK24, CRK27, CRK3, CRK36, CRK38, CRK39, CRK40, CRK41, CRK42, CRK5, CRK7, CRLK1, CRLK2, CRN, CRP4, CRR2,
CRR28, CRR3, CRR7, CRT1, CRT3, CRY1, CRY2, CRY3, CSA1, CSD1, CSD2, CSDP1, CSI1, CSLA01, CSLA02, CSLA03, CSLA10, CSLA11, CSLA14, CSLB03, CSLB06, CSLC04, CSLC12, CSLC5, CSLD2,
CSLD3, CSLD5, CSLD6, CSLE1, CSLG1, CSLG2, CSLG3, CSN5A, CSN6B, CSP3, CSR1, CST, CSTF64, CSTF77, CSY3, CSY5, CTEXP, CTF7, CTR1, CUC1, CUC2, CUC3, CUL1, CUL2, CUL4,
CVL1, CVP2, CW14, CW7, CW9, CWINV2, CWLP, CXE12, CXE17, CXE5, CYB-1, CYC1BAT, CYCA1;1, CYCA1;2, CYCA2;1, CYCA2;3, CYCA2;4, CYCA3;3, CYCA3;4, CYCB1;3, CYCB1;4, CYCB1;5, CYCB2;1, CYCB2;2, CYCB2;3,
CYCB2;4, CYCB3;1, CYCD1;1, CYCD3;1, CYCD3;2, CYCD3;3, CYCD4;1, CYCD4;2, CYCD5;1, CYCD6;1, CYCP2;1, CYCP3;2, CYCP4;1, CYCP4;2, CYCT1;1, CYCT1;2, CYL1, CYN, CYP38, CYP5, CYP51G1, CYP702A1, CYP702A3, CYP702A8, CYP704B1,
CYP705A1, CYP705A12, CYP705A13, CYP705A18, CYP705A21, CYP705A24, CYP705A25, CYP705A4, CYP705A5, CYP706A1, CYP706A4, CYP706A5, CYP706A6, CYP707A1, CYP707A2, CYP707A3, CYP708A2, CYP709B1, CYP710A1, CYP710A3, CYP710A4, CYP711A1, CYP714A2, CYP715A1, CYP718,
CYP71A13, CYP71A15, CYP71A16, CYP71A23, CYP71A24, CYP71A25, CYP71A27, CYP71B12, CYP71B18, CYP71B19, CYP71B20, CYP71B21, CYP71B22, CYP71B25, CYP71B27, CYP71B28, CYP71B29, CYP71B30P, CYP71B35, CYP71B36, CYP71B38, CYP71B5, CYP71B7, CYP71B8, CYP722A1,
CYP724A1, CYP72A14, CYP72A7, CYP72A8, CYP72C1, CYP735A2, CYP76C3, CYP76C5, CYP76C6, CYP77B1, CYP78A5, CYP78A6, CYP78A8, CYP78A9, CYP79A2, CYP79A3P, CYP79B2, CYP79B3, CYP79C2, CYP81D1, CYP81D11, CYP81D2, CYP81D4, CYP81D5, CYP81F2,
CYP81H1, CYP82F1, CYP83B1, CYP84A4, CYP86A1, CYP86A2, CYP86A4, CYP86A7, CYP86C2, CYP87A2, CYP88A3, CYP89A2, CYP89A5, CYP90D1, CYP91A2, CYP94B1, CYP94B3, CYP94C1, CYP94D1, CYP94D2, CYP96A1, CYP96A14P, CYP96A2, CYP96A3, CYP96A4,
CYP96A8, CYP96A9, CYP97A3, CYP97B3, CYP98A3, CYP98A9, CYS1, CYS2, CYSC1, CYSD1, CYSD2, CYT1, CYTC-1, CYTC-2, CYTC6A, CZF1, D-CDES, D27, D6PK, D6PKL1, DA1, DABB1, DAC, DAD1, DAD2,
DAF1, DAG1, DAG2, DAN1, DAR2, DAR3, DAR4, DAR6, DAR7, DAW1, DAYSLEEPER, DBP1, DBR1, DCL1, DCL2, DCL3, DCL4, DCP5-L, DD18, DDF1, ddf2, DDI1, DDL, DEAR2, DEAR3,
DECOY, DEG11, DEG12, DEG13, DEG14, DEG15, DEG2, DEG6, DEG8, DEK1, DEL1, DEL2, DELTA-OAT, DELTA-VPE, DER1, DES-1-LIKE, DFB, DFC, DFL1, DFL2, DGAT2, DGAT3, DGD1, DGK1, DGK2,
DGK3, DGK4, DGK5, DGK6, DGK7, DGL, DGL1, DGR1, DGS1, DHDPS1, DHNAT1, DHS1, DI21, DIM1A, DIM1B, DIN10, DIN11, DIN2, DIN9, DIR1, DIR6, DIS1, DiT1, DiT2.2, DJ1A,
DJ1F, DL1C, DL3, DMC1, DME, DML1, DML2, DML3, DMP2, DMR6, DMS11, DMS3, DMT2, DOF2, DOF2.4, DOF4.3, DOF4.4, DOF4.5, DOGT1, DOT2, DOT5, DPA, DPA4, DPB, DPBF2,
DPE1, DPE2, DPL1, DPMS3, DR4, DRB3, DRB4, DRB5, DRD1, DREB1A, DREB26, DREB2A, DREB2B, DRIP1, DRIP2, DRM1, DRM2, DRNL, DRP3A, DRP4C, DRP5A, DRT100, DRT101, DSEL, DSI-1VOC,
DTA2, DTA4, DTX35, DUF 10, DUF2, DUF4, DUF6, DUF8, DUF9, DUR, DVL21, DWA3, DWF1, DWF4, DWF5, DXPS1, DXPS3, DXR, DYL1, E12A11, E13L3, E2F3, EB1a, EB1B, EBF1,
EBF2, EBP, EBS, EBS1, EBS3, EBS5, EC1.2, EC1.4, ECA1, ECA2, ECA3, ECA4, ECH2, ECHIA, ECIP1, ECP63, ECS1, ECT1, ECT11, ECT2, ECT3, ECT4, ECT5, ECT8, ECT9,
EDA10, EDA11, EDA12, EDA14, EDA16, EDA18, EDA2, EDA21, EDA24, EDA25, EDA3, EDA30, EDA31, EDA32, EDA34, EDA35, EDA36, EDA40, EDA5, EDA6, EDA9, EDD1, EDM2, EDR1, EDR2,
EDS16, EDS5, eEF-1Bb1, EEL, EFE, EFR, EFS, EGL3, EGY1, EHB1, EHD1, EHD2, EICBP.B, EIF2 BETA, EIF2 GAMMA, EIF3C, EIF4A-2, EIF4A1, EIF4B1, EIF4E, EIF4G, eIF6A, EIL1, EIL2, EIL3,
EIN2, EIN3, EIN4, EIR1, ELC-Like, ELF3, ELF4, ELF4-L1, ELF4-L2, ELF4-L3, ELF4-L4, ELF5A-1, ELF6, ELF8, ELIP1, ELIP2, ELO1, ELO3, ELP6, emb1027, EMB1030, EMB1080, emb1129, emb1138, emb1187,
EMB1241, EMB1270, EMB1290, EMB1303, emb1379, emb1427, emb1441, EMB1444, EMB1467, emb1507, emb1579, emb1644, EMB1691, emb1703, EMB1865, EMB1873, emb1967, emb1974, emb1997, EMB2016, emb2170, EMB2247, EMB2296, EMB2369, emb2394,
emb2410, emb2411, EMB2423, emb2458, EMB25, EMB2656, EMB2719, EMB2729, emb2731, emb2734, emb2735, emb2742, EMB2744, emb2746, EMB2752, EMB2753, EMB2758, EMB2759, EMB2763, EMB2769, EMB2771, EMB2785, EMB2794, EMB2795, EMB2799,
EMB2813, EMB2816, EMB3006, EMB3011, EMB3012, EMB3105, EMB3108, EMB3113, EMB3120, EMB3123, EMB3144, EMB3147, EMB506, EMB93, EME1A, EME1B, EMF1, EMS1, ENDO2, ENDO3, ENDO4, ENDO5, ENGase85A, ENGase85B, ENODL14,
ENODL15, ENODL16, ENODL18, ENODL19, ENODL20, ENODL21, ENODL4, ENODL5, ENODL8, ENODL9, ENP, ENT4, ENT6, EOL1, EOL2, EP1, EP3, EPC1, EPF1, EPF2, EPR1, EPS1, ER, ERA1, ERCC1,
ERD1, ERD10, ERD14, ERD15, ERD2, ERD2B, ERD3, ERD4, ERD5, ERD6, ERD7, ERDL6, ERF-1, ERF1, ERF10, ERF104, ERF110, ERF12, ERF13, ERF14, ERF15, ERF2, ERF3, ERF38, ERF4,
ERF53, ERF7, ERF73, ERF8, ERF9, ERG28, ERH3, ERL1, ERL2, ERMO2, ERO2, ERS1, ERS2, Erv1, ESC, ESD4, ESE1, ESE2, ESE3, ESL1, ESM1, ESP, ESP1, ESP3, ESR1,
ET2, ETC1, ETFQO, ETL1, ETO1, ETR2, ETT, EXGT-A3, EXL2, EXL4, EXL5, EXL7, EXLB1, EXO70A1, EXO70A3, EXO70C2, EXO70D1, EXO70F1, EXO70G1, EXO70H4, EXO70H5, EXO70H7, EXO84B, EXP26, EXP3,
EXPA1, EXPA10, EXPA11, EXPA12, EXPA13, EXPA14, EXPA15, EXPA19, EXPA20, EXPA22, EXPA23, EXPA24, EXPA4, EXPA6, EXPA8, EXPA9, EXPB1, EXPB2, EXPB3, EXPB6, EXT12, EXT13, EXT3, EXT4, EXT6,
EYE, F8H, FAB1, FAB1A, FAB1C, FAB1D, FAC1, FACT, FAD2, FAD3, FAD8, FAF1, FAF2, FAF3, FAF4, FAH1, FAH2, FANCM, FAO3, FAP1, FAP2, FAR1, FAR4, FAR5, FAR7,
FAR8, FAS1, FAS2, FATB, FBA2, FBA4, FBH1, FBH2, FBH3, FBH4, FBL17, FBP, FBP7, FBR12, FBS1, FBS3, FBS4, FBW2, FC1, FC2, FD, FD3, FdC2, FDH, FDM1,
FDM5, FED A, FEI1, FER1, FER3, FES1, Fes1A, Fes1C, FEZ, FH4, Fh5, FH6, FH8, FHL, FHY3, FIB2, FIB4, FIM1, FIO1, FIP1, FIP37, FKBP13, FKD1, FKF1, FLA11,
FLA12, FLA13, FLA14, FLA15, FLA17, FLA18, FLA5, FLC, FLK, FLN1, FLP, FLS1, FLS3, FLS6, FLU, FMA, FMO, FMO GS-OX1, FMO GS-OX2, FMO GS-OX3, FMO GS-OX4, FMO GS-OX5, FMO1, FNR1, FNR2,
FOA1, FOLB2, FOLB3, FOLK, FOP1, FP3, FP6, FPA, FPF1, FQR1, FRA1, FRA3, FRA8, FRB1, FRD3, FRK1, FRO1, FRO8, FRS10, FRS12, FRS3, FRS4, FRS7, FRU, FRUCT5,
FT, FT1, FTA, FTIP1, FTRA2, FTSH12, ftsh4, ftsh7, FTSH8, ftsh9, FtsHi1, FTSZ2-1, FTSZ2-2, FUG1, FUM1, FUM2, FUR1, FUS12, FUS3, FUS5, FUT11, FUT12, FUT13, FUT2, FUT3,
FUT4, FUT6, FWA, FY, FZR2, FZR3, G-TMT, G1, G18E, G2484-1, G3Pp1, G3Pp2, G3Pp5, G6PD1, G6PD2, G6PD5, G6PD6, GA1, GA20OX1, GA20OX3, GA20OX5, GA2OX2, GA2OX4, GA2OX6, GA2OX7,
GA2OX8, GA3OX1, GA3OX3, GAD, GAD2, GAD3, GAD4, GAE1, GAE4, GAE5, GAE6, GAF1, GAI, GalAK, GALS1, GALS2, GALS3, GALT1, GAMT2, GAPA-2, GAS41, GASA1, GASA3, GASA4, GASA5,
GASA6, GATA1, GATA11, GATA12, GATA13, GATA14, GATA15, GATA19, GATA20, GATA23, GATA26, GATA27, GATA29, GATA3, GATA4, GATA5, GATA6, GATA7, GATA9, GATL10, GATL2, GATL3, GATL4, GATL5, GATL7,
GAUT1, GAUT11, GAUT12, GAUT13, GAUT14, GAUT7, GB2, GBF1, GBF2, GBF4, GBF6, GBSS1, GC1, GC4, GC5, GC6, GCL1, GCT, GDAP1, GDCH, GDH2, GDI1, GDPD3, GDPD5, GDU1,
GDU2, GDU3, GDU4, GDU5, GDU6, GDU7, GEK1, GER3, GEX1, GF14 PHI, GGH3, GGP1, GGPS1, GGPS2, GGPS6, GGT1, GGT3, GGT4, GH3.17, GH3.4, GH3.9, GH9A3, GH9A4, GH9B1, GH9B13,
GH9B18, GH9B6, GH9B7, GH9B8, GH9C2, GH9C3, GHR1, GHS1, GID1A, GID1B, GID1C, GIF3, GIK, GIL1, GILT, GIS, GIS2, GL2, GL3, GLC, GlcNAc1pUT1, GlcNAc1pUT2, GLDP1, GLIP1, GLIP4,
GLIP5, GLIP7, GLK2, GLL22, GLN1.3, GLN1;4, GLN1;5, GLOX1, GLP6, GLR1.1, GLR1.3, GLR2, GLR2.2, GLR2.3, GLR2.4, GLR2.5, GLR2.6, GLR2.7, GLR2.8, GLR2.9, GLR3.4, GLR3.5, GLR3.6, GLT1, GLTP2,
GLTP3, GLU1, GLU2, GLUR2, GLX1, GLX2-1, GLX2-4, GLX2-5, GLYI7, GLYR1, GMI1, GMII, GN, GNA1, GNC, GOA, GolS1, GolS2, GolS4, GolS5, GolS6, GONST1, GONST2, GONST3, GONST4,
GONST5, GORK, GOS12, GP ALPHA 1, GPAT1, GPAT2, GPAT3, GPAT5, GPAT6, GPDHp, GPK1, GPP1, GPS1, GPT1, GPX2, GPX4, GPX5, GPX8, GR-RBP1, GR-RBP3, GR1, GRF1, GRF11, GRF2, GRF3
